Organism: Homo sapiens
Source: Harmonizome dataset DisGeNET Gene-Disease Associations
Set type: disease
Association: gene-disease associations curated from genetic association studies
Measurement: genetic association by data aggregation from genome-wide association and other genetic association studies

Genes (14):
- CYP19A1 (cytochrome P450 family 19 subfamily A member 1)
- PGR (progesterone receptor)
- PCNA (proliferating cell nuclear antigen)
- ICAM2 (intercellular adhesion molecule 2)
- MST1R (macrophage stimulating 1 receptor)
- TAC1 (tachykinin precursor 1)
- AGRP (agouti related neuropeptide)
- HSD17B7 (hydroxysteroid 17-beta dehydrogenase 7)
- NTRK1 (neurotrophic receptor tyrosine kinase 1)
- CXCL14 (C-X-C motif chemokine ligand 14)
- MST1 (macrophage stimulating 1)
- ARTN (artemin)
- CALCA (calcitonin related polypeptide alpha)
- RAMP1 (receptor activity modifying protein 1)

Set: Deep Endometriosis
Link: https://www.disgenet.org/browser/0/1/0/C4510788
